DNA helicase activity (GO:0003678)
Saccharomyces cerevisiae, YeastEnrichr library GO Molecular Function 2018

Set type: genes annotated to a Gene Ontology molecular function

Genes (34):
- CDC45 (DNA replication initiation factor CDC45)
- CHL1 (DNA helicase)
- DBP9 (ATP-dependent DNA/RNA helicase)
- DNA2 (bifunctional ATP-dependent DNA helicase/ssDNA endodeoxyribonuclease DNA2)
- ECM32 (RNA helicase)
- HFM1 (DNA helicase)
- MCM2 (MCM DNA helicase complex subunit MCM2)
- MCM3 (MCM DNA helicase complex subunit MCM3)
- MCM4 (MCM DNA helicase complex subunit MCM4)
- MCM5 (MCM DNA helicase complex subunit MCM5)
- MCM6 (MCM DNA helicase complex subunit MCM6)
- MCM7 (DNA replication licensing factor MCM7)
- MPH1 (3'-5' DNA helicase)
- PIF1 (DNA helicase PIF1)
- PSF1 (DNA replication protein PSF1)
- PSF2 (DNA replication protein PSF2)
- RAD3 (TFIIH/NER complex ATP-dependent 5'-3' DNA helicase subunit RAD3)
- RAD5 (DNA helicase RAD5)
- RAD50 (MRX complex DNA-binding subunit)
- RRM3 (DNA helicase)
- RVB1 (RuvB family ATP-dependent DNA helicase pontin)
- RVB2 (RuvB family ATP-dependent DNA helicase reptin)
- SGS1 (ATP-dependent DNA helicase SGS1)
- SLD5 (DNA replication protein SLD5)
- SRS2 (DNA helicase SRS2)
- SSL2 (TFIIH/NER complex ATPase/helicase subunit SSL2)
- YPR204W (Y' element ATP-dependent helicase)
- YRF1-1 (Y' element ATP-dependent helicase protein 1 copy 1)
- YRF1-2 (Y' element ATP-dependent helicase protein 1 copy 2)
- YRF1-3 (Y' element ATP-dependent helicase protein 1 copy 3)
- YRF1-4 (Y' element ATP-dependent helicase protein 1 copy 4)
- YRF1-5 (Y' element ATP-dependent helicase protein 1 copy 5)
- YRF1-6 (Y' element ATP-dependent helicase protein 1 copy 6)
- YRF1-7 (Y' element ATP-dependent helicase protein 1 copy 7)
